# negative regulation of estrogen biosynthetic process

Organism: Rattus norvegicus
Source: Gene Ontology annotations
Aspect: biological process
Evidence codes: ISO sequence orthology

Any process that stops, prevents or reduces the frequency, rate or extent of estrogen biosynthetic process.

Genes annotated directly (1):
- Prl (prolactin): involved in, ISO

Identifier: GO:1904077
Synonyms: down regulation of estrogen anabolism; down regulation of estrogen biosynthesis; down regulation of estrogen biosynthetic process; down regulation of estrogen formation; down regulation of estrogen synthesis; down regulation of oestrogen biosynthesis
Parent terms: is a negative regulation of steroid biosynthetic process; is a negative regulation of hormone biosynthetic process; is a regulation of estrogen biosynthetic process
Regulates: negatively regulates estrogen biosynthetic process
